Organism: Homo sapiens
Source: Rat Genome Database disease ontology annotations
Evidence codes: EXP inferred from experiment; IAGP association of genotype and phenotype

Genes annotated directly (1):
- SCN5A (sodium voltage-gated channel alpha subunit 5): EXP from CTD; IAGP from ClinVar; IAGP from ClinVar PMID:10508990; 56 more | susceptibility, IAGP from OMIM

Disease: dilated cardiomyopathy 1E
A dilated cardiomyopathy that has material basis in mutation in the SCN5A gene on chromosome 3p22.2.
Identifier: DOID:0110433
Synonyms: cardiomyopathy, dilated, with conduction disorder and arrhythmia; CDCD2; CMD1E; dilated cardiomyopathy with conduction defect 2
Parent terms: is a autosomal dominant disease; is a dilated cardiomyopathy
